Organism: Mus musculus
Source: Alliance of Genome Resources disease annotations
Evidence codes: IEA electronic annotation; TAS traceable author statement

Associated genes (99):
- Cyp2e1 (cytochrome P450, family 2, subfamily e, polypeptide 1): marker via orthology, IEA based on Cyp2e1 (Rno)
- Nppa (natriuretic peptide type A): marker via orthology, IEA based on Nppa (Rno)
- Ucn (urocortin): marker via orthology, IEA based on UCN (Hsa)
- Erbb2 (erb-b2 receptor tyrosine kinase 2): implicated, TAS (Tg(Myh6-Erbb2)6Kaga) PMID:22912742 | implicated via orthology, IEA based on Erbb2 (Rno)
- Cyp1a1 (cytochrome P450, family 1, subfamily a, polypeptide 1): marker via orthology, IEA based on Cyp1a1 (Rno)
- Nras (Nras proto-oncogene, GTPase): implicated via orthology, IEA based on Ras85D (Dme)
- Jph2 (junctophilin 2): marker via orthology, IEA based on Jph2 (Rno)
- Agt (angiotensinogen): implicated via orthology, IEA based on AGT (Hsa)
- Actg1 (actin, gamma, cytoplasmic 1): implicated via orthology, IEA based on Act57B (Dme)
- Slc25a4 (solute carrier family 25 (mitochondrial carrier, adenine nucleotide translocator), member 4): implicated via orthology, IEA based on PET9 (Sce), SLC25A4 (Hsa)
- Ighe (Immunoglobulin heavy constant epsilon): marker via orthology, IEA based on IGHE (Hsa)
- Cyp4f15 (cytochrome P450, family 4, subfamily f, polypeptide 15): marker via orthology, IEA based on Cyp4f4 (Rno)
- Cav1 (caveolin 1, caveolae protein): implicated, TAS (Cav1<tm1Mls>) PMID:14690422
- Kras (Kras proto-oncogene, GTPase): implicated via orthology, IEA based on Ras85D (Dme)
- Vcl (vinculin): implicated via orthology, IEA based on VCL (Hsa)
- Orai2 (ORAI calcium release-activated calcium modulator 2): implicated via orthology, IEA based on Orai (Dme)
- Klhl41 (kelch-like 41): marker via orthology, IEA based on KLHL41 (Hsa)
- Ctf1 (cardiotrophin 1): marker via orthology, IEA based on Ctf1 (Rno)
- Mmp1b (matrix metallopeptidase 1b (interstitial collagenase)): implicated via orthology, IEA based on MMP1 (Hsa)
- Actb (actin, beta): implicated via orthology, IEA based on Act57B (Dme)
- Csl (citrate synthase like): implicated via orthology, IEA based on CS (Hsa)
- Capn2 (calpain 2): marker via orthology, IEA based on Capn2 (Rno)
- Nppb (natriuretic peptide type B): marker via orthology, IEA based on Nppb (Rno)
- Ephx2 (epoxide hydrolase 2, cytoplasmic): marker via orthology, IEA based on Ephx2 (Rno)
- Mmp2 (matrix metallopeptidase 2): marker via orthology, IEA based on MMP2 (Hsa)
- Orai3 (ORAI calcium release-activated calcium modulator 3): implicated via orthology, IEA based on Orai (Dme)
- Cyp4f16 (cytochrome P450, family 4, subfamily f, polypeptide 16): marker via orthology, IEA based on Cyp4f5 (Rno)
- Mmp1a (matrix metallopeptidase 1a (interstitial collagenase)): implicated via orthology, IEA based on MMP1 (Hsa)
- Ahr (aryl-hydrocarbon receptor): implicated via orthology, IEA based on Ahr (Rno)
- Hras (Hras proto-oncogene, GTPase): implicated via orthology, IEA based on Ras85D (Dme)
- Ace (angiotensin I converting enzyme): implicated via orthology, IEA based on ACE (Hsa)
- Wdr1 (WD repeat domain 1): implicated via orthology, IEA based on AIP1 (Sce)
- Ctsl (cathepsin L): implicated via orthology, IEA based on CTSL (Hsa)
- Sdhd (succinate dehydrogenase complex, subunit D, integral membrane protein): implicated via orthology, IEA based on SDH4 (Sce)
- Ankrd1 (ankyrin repeat domain 1): implicated via orthology, IEA based on ANKRD1 (Hsa)
- Dsp (desmoplakin): marker via orthology, IEA based on DSP (Hsa)
- Adgrl4 (adhesion G protein-coupled receptor L4): marker via orthology, IEA based on ADGRL4 (Hsa)
- Tnnt2 (troponin T2, cardiac): implicated via orthology, IEA based on TNNT2 (Hsa), tnnt2a (Dre)
- Slc25a31 (solute carrier family 25 (mitochondrial carrier; adenine nucleotide translocator), member 31): implicated via orthology, IEA based on PET9 (Sce)
- Mir451a (microRNA 451a): marker via orthology, IEA based on MIR451A (Hsa)
- Htr2b (5-hydroxytryptamine (serotonin) receptor 2B): implicated, TAS (Tg(Myh6-Htr2b)1Lum) PMID:12810613
- Cs (citrate synthase): implicated via orthology, IEA based on CS (Hsa)
- Mtpn (myotrophin): implicated, TAS (Tg(Myh6-Mtpn)4Ssen) PMID:14970239
- Stim2 (stromal interaction molecule 2): implicated via orthology, IEA based on Stim (Dme)
- Xirp1 (xin actin-binding repeat containing 1): implicated, TAS (Xirp1<tm1Jl>) PMID:17766470
- Cav3 (caveolin 3): implicated, TAS (Tg(Ckmm-Cav3)1Ysu) PMID:14645200
- Ctsj (cathepsin J): implicated via orthology, IEA based on CTSL (Hsa)
- Mmp9 (matrix metallopeptidase 9): marker via orthology, IEA based on MMP9 (Hsa)
- Cts3 (cathepsin 3): implicated via orthology, IEA based on CTSL (Hsa)
- Icam1 (intercellular adhesion molecule 1): marker via orthology, IEA based on Icam1 (Rno)
- Cd36 (CD36 molecule): marker via orthology, IEA based on Cd36 (Rno)
- Dnmt1 (DNA methyltransferase 1): marker via orthology, IEA based on DNMT1 (Hsa)
- Cma1 (chymase 1, mast cell): implicated via orthology, IEA based on CMA1 (Hsa)
- Trmt5 (TRM5 tRNA methyltransferase 5): implicated via orthology, IEA based on TRM5 (Sce)
- Becn1 (beclin 1, autophagy related): marker via orthology, IEA based on BECN1 (Hsa)
- Stim1 (stromal interaction molecule 1): implicated via orthology, IEA based on Stim (Dme)
- Map1lc3a (microtubule-associated protein 1 light chain 3 alpha): marker via orthology, IEA based on MAP1LC3A (Hsa)
- Igf1r (insulin-like growth factor I receptor): marker via orthology, IEA based on IGF1R (Hsa)
- Cox6b1 (cytochrome c oxidase, subunit 6B1): implicated via orthology, IEA based on COX12 (Sce)
- Fhl1 (four and a half LIM domains 1): marker via orthology, IEA based on FHL1 (Hsa)
- Myh7b (myosin, heavy chain 7B, cardiac muscle, beta): implicated via orthology, IEA based on MYH7B (Hsa), Myh7b (Rno)
- Cox6b2 (cytochrome c oxidase subunit 6B2): implicated via orthology, IEA based on COX12 (Sce)
- Cacna1c (calcium channel, voltage-dependent, L type, alpha 1C subunit): implicated via orthology, IEA based on CACNA1C (Hsa)
- Csrp3 (cysteine and glycine-rich protein 3): implicated, TAS (Csrp3<tm1.1Kage>) PMID:30048712 | implicated via orthology, IEA based on CSRP3 (Hsa)
- Tnni3 (troponin I, cardiac 3): implicated via orthology, IEA based on TNNI3 (Hsa)
- Ndufa7 (NADH:ubiquinone oxidoreductase subunit A7): implicated via orthology, IEA based on ndufa7 (Dre)
- Ptpn11 (protein tyrosine phosphatase, non-receptor type 11): implicated, TAS (Tg(Myh7-Ptpn11*Q510E)#Krnz) PMID:22058153
- Retn (resistin): implicated via orthology, IEA based on RETN (Hsa)
- Hmox1 (heme oxygenase 1): marker via orthology, IEA based on Hmox1 (Rno)
- Cyp4f37 (cytochrome P450, family 4, subfamily f, polypeptide 37): marker via orthology, IEA based on Cyp4f5 (Rno)
- Bcl2 (B cell leukemia/lymphoma 2): marker via orthology, IEA based on BCL2 (Hsa), Bcl2 (Rno)
- Timp2 (tissue inhibitor of metalloproteinase 2): marker via orthology, IEA based on TIMP2 (Hsa)
- Ace2 (angiotensin converting enzyme 2): marker via orthology, IEA based on ACE2 (Hsa)
- Cacnb2 (calcium channel, voltage-dependent, beta 2 subunit): implicated via orthology, IEA based on CACNB2 (Hsa)
- Cyp1b1 (cytochrome P450, family 1, subfamily b, polypeptide 1): marker via orthology, IEA based on Cyp1b1 (Rno)
- Casp3 (caspase 3): marker via orthology, IEA based on Casp3 (Rno)
- Nmnat2 (nicotinamide nucleotide adenylyltransferase 2): marker via orthology, IEA based on Nmnat2 (Rno)
- Slc25a5 (solute carrier family 25 (mitochondrial carrier, adenine nucleotide translocator), member 5): implicated via orthology, IEA based on PET9 (Sce)
- Map3k7 (mitogen-activated protein kinase kinase kinase 7): marker via orthology, IEA based on MAP3K7 (Hsa)
- Orai1 (ORAI calcium release-activated calcium modulator 1): implicated via orthology, IEA based on Orai (Dme)
- Ctsm (cathepsin M): implicated via orthology, IEA based on CTSL (Hsa)
- Gtpbp3 (GTP binding protein 3): implicated via orthology, IEA based on gtpbp3 (Dre)
- BC051665 (cDNA sequence BC051665): implicated via orthology, IEA based on CTSL (Hsa)
- Sco1 (SCO1 cytochrome c oxidase assembly protein): implicated via orthology, IEA based on SCO1 (Sce)
- Lamp2 (lysosomal-associated membrane protein 2): implicated via orthology, IEA based on LAMP2 (Hsa), Lamp2 (Rno)
- Mybpc3 (myosin binding protein C, cardiac): implicated via orthology, IEA based on MYBPC3 (Hsa)
- Ndufs2 (NADH:ubiquinone oxidoreductase core subunit S2): implicated via orthology, IEA based on NDUFS2 (Hsa)
- Cts8 (cathepsin 8): implicated via orthology, IEA based on CTSL (Hsa)
- Mypn (myopalladin): implicated via orthology, IEA based on MYPN (Hsa)
- Pkd1 (polycystin 1, transient receptor potential channel interacting): implicated, TAS (Pkd1<b2b1585Clo>)
- Edn1 (endothelin 1): marker via orthology, IEA based on Edn1 (Rno)
- Sco2 (SCO2 cytochrome c oxidase assembly protein): implicated via orthology, IEA based on SCO1 (Sce), SCO2 (Hsa)
- Igf1 (insulin-like growth factor 1): marker via orthology, IEA based on IGF1 (Hsa)
- Lztr1 (leucine-zipper-like transcriptional regulator, 1): implicated via orthology, IEA based on LZTR1 (Hsa)
- Adm (adrenomedullin): marker via orthology, IEA based on Adm (Rno)
- Tnnc1 (troponin C, cardiac/slow skeletal): implicated via orthology, IEA based on TNNC1 (Hsa)
- Cox15 (cytochrome c oxidase assembly protein 15): implicated via orthology, IEA based on COX15 (Hsa)
- Pepd (peptidase D): implicated, TAS (Pepd<dal>) PMID:21472842
- Myh7 (myosin, heavy polypeptide 7, cardiac muscle, beta): implicated via orthology, IEA based on MYH7 (Hsa)

Further genes annotated to more specific terms (43):
Acad9 Acta1 Actc1 Acte1 Actl7a Actl7b Actl9 Actrt1 Actrt2 Actrt3 Alpk3 Calm3 Coa5 Coa6 Corin Elac2 Fhod3 Flnc Fnip1 Klhl24 Myh1 Myh13 Myh15 Myh2 Myh3
Myh4 Myh6 Myh8 Myl10 Myl2 Myl3 Myl7 Myl9 Mylpf Myo6 Myoz2 Nexn Pln Prkag2 Tcap Tpm1 Trim63 Ttn

Disease: hypertrophic cardiomyopathy
An intrinsic cardiomyopathy that is characterized by abnormal thickening (hypertrophy) of the heart without any obvious cause.
Identifier: DOID:11984
Synonyms: hypertrophic cardiomyopathies; hypertrophic obstructive cardiomyopathies; hypertrophic obstructive cardiomyopathy
Parent terms: is a intrinsic cardiomyopathy; is a subvalvular aortic stenosis
Child terms with annotated genes: COX deficiency, infantile mitochondrial myopathy (4); immunodeficiency 93 (1); familial hypertrophic cardiomyopathy (50); infantile hypertrophic cardiomyopathy (1); nuclear type mitochondrial complex I deficiency 20 (1)
